superficial stratum of InsCx (cortical plate/marginal zone)
Mus musculus (genes given as human orthologs), Harmonizome dataset Allen Brain Atlas Adult Mouse Brain Tissue Gene Expression Profiles

Set type: tissue
Association: gene-tissue associations by differential expression of gene across tissues
Measurement: gene expression by in situ hybridization

High expression (247):
FBXO42, CYTIP, FBXO22, SPPL2C, POLR2K, BNIP3, GSDMA, KLK5, SIRPA, GPATCH1, THY1, SEL1L, KLHL31, SNX18, SRR, HACE1, FYRD1, SEC63, VPS8, PON3, NNMT, GBP5, PSMD8, ACTN4, ACTR2,
DISC1, PDGFA, RMND5B, SAMD4B, LRRIQ1, RAB12, KCTD11, HILPDA, CYB5A, DHRS3, DOLPP1, WSB2, C10orf62, DKK2, EHBP1, SGTB, TFEC, SAPCD2, TRAF4, BRAP, LRRC66, JAZF1, ANKRA2, ADAM10, CNOT7,
TNNC1, ZNF697, CCKBR, CHD5, OLFM1, NQO1, LOC102723545, HSP90AB1, C2orf69, PDSS2, APOM, GPR162, HOXD13, PRKCB, MICU1, PPFIA3, CASK, LARS1, AGA, MMADHC, UTP25, ECD, PRKCI, CCDC73, CACNB1,
ZNF830, ACER1, PRSS12, KLF10, OR7C1, B4GALT6, PKDREJ, KIAA0319, TMEM120B, PADI1, FAM171A2, TPPP2, FBXO45, MMP16, PPP3R1, CHRND, LRRC57, FHL2, PRR14, PROKR1, CLEC10A, CTNNA2, MYL4, SLC39A10, JMJD4,
FGFR1OP2, TSPEAR, COL20A1, MAT2B, SOX18, SNAP25, DOCK3, PIK3R1, SCUBE1, TLX2, MTPN, LAMB3, TRIM45, CDYL2, FUT1, PDIA5, KLC1, CCDC175, PCNX2, SCYL3, PEX5, ADCY2, OR10S1, CDH10, GIPR,
GNB4, G2E3, RAB1A, EXTL1, GRIA3, BMP1, PRSS16, HSPA1L, CHIT1, ADAD1, OR10P1, TMEM247, FANCG, BLM, C1orf185, TYROBP, MYRIP, AMBP, POLR2E, SORBS2, NANOS2, PPP1R3C, COMMD4, ACP3, POMK,
CYCS, FAT3, OR8D4, AP5M1, RMND1, PADI3, RAD52, CYP2C9, LAPTM5, SLC6A19, ZNHIT2, ADORA2B, YPEL3, TCF23, GRPR, BRK1, XKR7, ZNF778, MAST3, EGLN3, RAB5A, RUFY4, CELA2A, PSRC1, CCNG2,
DKKL1, PCSK2, IRF5, DUSP23, UBE2C, OTC, FAM110D, NEXN, LRRC30, GNG2, PRKAG1, ZNF148, IPO7, PPID, PDIA3, CIB1, WNT11, PACS1, PPP4R2, GNAI1, DUT, FRZB, NOL4, PCLO, ODAPH,
FBXO48, FNTB, EVC2, ST14, NAA16, RTN3, PRPF39, TMC2, KISS1, NDFIP2, GMEB1, IL17A, EFHD2, VOPP1, TRPV2, SLC30A4, NGEF, MICAL1, PCIF1, DIABLO, MUC20, OTUD6A, RECQL4, SLC4A11, GNB1,
MCEE, FGL1, IL5RA, KCNT2, MALSU1, XRCC6, METTL13, AP3S1, SH3GL3, ULK4, SERINC1, GFRA2, DPY19L1, MYCT1, PFKL, SLC35G6, PAK5, PCLAF, NVL, STX1A, TSPAN5, STIM2

Low expression (494):
SNTB1 MTM1 METTL21C MEX3C PARD6G GPHA2 LGALS2 CNOT6 TMPRSS11F ZCRB1 MAPK15 ITGA2 ZDHHC12 VSIG10 WBP2NL CHRM5 TAS2R60 PARP2 MICB TBC1D25 VWCE TYW5 WDR72 PLA2R1 IBA57
SKIDA1 UNC13C MROH7 DNAH8 SERPIND1 GLI3 SPTSSB HORMAD1 RGR ODF1 STPG4 TEX26 SP1 ERICH6B C16orf54 TPCN2 DIS3 MSS51 ELF2 IFT70B MKI67 MYL9 SLC4A9 GNRHR ADAMTS1
KCNJ16 PREX2 TEX11 SBK3 PLEKHG2 CAPRIN2 ISCA2 PIGH MAGEH1 SLC15A5 ODAD1 PCSK4 CALHM4 LRIG1 WDR31 TUBE1 CECR2 TTC38 OR4N5 SGCG NR1H3 SHD FAM221A CLPSL2 TESPA1
OR6S1 IGF2 MSX1 APEH ATAD5 OR51S1 IZUMO1 CPT1A TRIM56 ATP7B OR7C2 FNDC8 BCAN ADGRF4 TTK HOXD10 MTRF1L RPGR VPS35L SLC38A4 DLEC1 TXNRD1 KLF2 LRAT BCAS1
P2RX6 PCNX3 MTHFD1 NOL7 FBXL13 RPS15A DYDC1 C8orf74 FOXL1 NINL B3GNT5 CCDC146 SPINK8 TMPRSS12 MRGPRX4 HOXC9 PTGER1 NRF1 TIE1 MC3R ZFP30 RFT1 CTRC DAAM2 GLIS3
ZNF688 WNT2B MOGAT1 CP ILDR1 NOTCH3 RGS16 DNAJB13 TRIM42 ATP13A4 ARL9 MAP3K21 UQCRFS1 TMEM225 LGI4 ZNF726 TRIM28 PKD2L1 G6PD MIER1 ENPEP C16orf95 WFDC9 FAM162B CFD
AGTR2 PBLD TAF4B GJB6 SLC6A12 ATP13A5 PRR18 RPUSD4 SLC2A1 AMY2B IGSF10 OR14J1 USP40 TEAD1 CCND3 TSPAN6 SRCAP KRTDAP GJD4 ZFYVE26 ARHGAP12 DMP1 DKK4 TPH2 FAM170B
MMP15 DDX55 ADAP2 ABCA13 C1QL2 SUV39H2 HYCC2 LVRN MCM8 COL4A5 CCDC34 SPMIP10 CASQ2 ZNF502 MXRA8 EXD1 GABRA2 LYPD4 HTR4 RARRES2 SMC1A CRYGN PTGDS ABAT PRRG4
RANBP6 GRB10 HYAL4 CCDC18 ZNF267 SURF6 UBN2 RPL3L GLP1R ADAMTS13 LHX4 PDE6C KRT14 NOTCH2 TAS2R1 ZNF423 PCOLCE HECA UBXN7 PELO SLC2A4 SLC25A34 MSTO1 PIDD1 TMEM190
EZR ZSWIM2 SLC24A5 GLUL VMO1 CENPI LMTK1 GSDMD P3H2 RPL14 SNX22 SLC9B2 OR3A3 ZNF566 STK36 CEPT1 MYOM3 FOXD4 NDUFS8 CDHR4 LY86 CREBL2 LMX1B PLCB2 CLIC6
SUOX NOXRED1 JUNB CHRNA9 MGP SH2D6 DSG3 FBXO24 HEATR6 MICALL2 TSPAN8 LRRC34 LPXN AMIGO2 AFP PTCHD3 CIDEB CREB3L1 P4HB AHCYL2 DSCAM NDRG2 AGTRAP LOC101928991 CDH3
C5 ACBD7 GSX2 KRT81 AMTN CHD7 STX18 AFM TPD52L3 SCRIB IMMP2L PHLDB2 EIF1B LGALS3BP PPP2R5D CCDC61 IQSEC1 DPYSL3 RASGRP3 NR1H4 SGMS1 KCNA10 NUP37 UCK1 RPL19
AAMDC HYLS1 LYZ JUN RINL HIGD1A DCN CLK1 ACTR5 MRAP2 GJA1 POLD4 PTRHD1 PDLIM2 STMND1 ERCC6L2 PRDX1 TMEM43 PHKG1 FAM181B MAD2L1 KCNN3 MAPK3 BPIFC CFL2
CSF1 CFTR S100A16 DSP OR9A2 HACD4 OSBPL7 ADCYAP1R1 FLNA METTL21A TVP23A TXLNG MUSTN1 RNF13 ATP5MC1 TAS2R16 BCAM NXT2 VSIG8 UBA1 FES ZC3H12C OR11A1 SLC25A39 RAC3
PBRM1 RMC1 ODF2L PCDH9 ELOF1 PCNX4 ADGRE5 KBTBD2 UNC5B DOCK6 OR51E1 TIMP3 PACSIN2 MAGEL2 PCBP4 GFAP GPR37L1 MED18 TRMU KCTD5 ERI2 TMEM80 LRPPRC HMGA1 SPAG8
ELOVL6 OR1N2 FANCC ELK4 CLCN7 DNAH11 CLDND2 GABARAP STAT4 LAPTM4A PHF20 PMP22 ZCCHC7 PGGT1B MRPS15 TMBIM1 HNRNPH3 MAJIN CLU SNRNP25 GSN CERS2 INO80D VGLL1 ADGRV1
PACS2 SAXO6 MPI STARD13 PLA2G7 HCRTR1 DPYSL5 PPP1R27 DNAH5 GLI2 SLC29A4 ISYNA1 GHR LRRC3C CEP112 SPARC GTPBP10 DNPEP SEMA4G SLC25A17 CD151 JPT2 PANK4 MAGED2 ADAMTS6
SELENOP GLI1 MTERF3 STK33 TIFA TTC4 ANO6 RPS11 SLC23A3 LDLR LRRC63 ACADL ALDOC ATP11A CD69 MAP3K4 RAB8A UBL4B DLK1 S100A13 CES4A ANKRD44 TEKTL1 NBR1 CRTC3
GMNC SERINC5 SEC31B RNASET2 RCAN3 FBXO41 TIMP4 ITGA3 ECE2 NAGLU C1orf50 ABCA2 ST8SIA4 CD36 EDN1 GNA13 TIMM21 TICRR SLC10A4 OR51B6 RPL17 HCN4 FZD8 VEGFA SCN7A
QKI LY6G6D MKRN3 CMTM8 ATP1A2 SH3BGRL2 MED8 CRISP2 MAST1 MLANA TATDN2 SNAPIN SLC18A1 DNAJC11 TENT4B TTYH2 SPG7 NEU4 RSAD2
